Organism: Mus musculus
Source: Alliance of Genome Resources curated wild-type expression
Aspect: anatomical structure

Genes expressed here (256):
- 0610005C13Rik: (TS23, RNA in situ) PMID:21386911; (TS23, RNA in situ); 1 more
- 4833412E19Rik (RIKEN cDNA 4833412E19 gene): (TS23, RNA in situ)
- Aadac: (TS23, RNA in situ); (TS23, RNA in situ) PMID:21386911; 1 more
- Aadat: (TS26, RNA in situ)
- Acaa1b: (TS23, RNA in situ) PMID:21386911; (TS23, RNA in situ)
- Acaa2: (TS26, RNA in situ)
- Acadm: (TS26, RNA in situ)
- Acat2: (TS26, RNA in situ)
- Ace: (TS23, RNA in situ); (TS23, RNA in situ) PMID:21386911
- Ace2: (TS26, immunohistochemistry) PMID:22289845; (TS26, RNA in situ); 2 more
- Acox1: (TS26, RNA in situ)
- Acsm1: (TS23, RNA in situ) PMID:21386911; (TS23, RNA in situ)
- Adamts5: (TS23, RNA in situ)
- Adk: (TS26, RNA in situ)
- Afm: (TS26, RNA in situ)
- Afp: (TS26, RNA in situ)
- Agt: (TS23, immunohistochemistry) PMID:12657564
- Agtr1a: (TS26, RNA in situ) PMID:7731139; (TS24, immunohistochemistry) PMID:12657564; 1 more
- Agtr1b: (TS24, immunohistochemistry) PMID:12657564
- Ak4: (TS26, RNA in situ)
- Akr1c6: (TS26, RNA in situ)
- Aktip: (TS26, RNA in situ)
- Aldh1a2: (TS26, RNA in situ)
- Aldh1l1: (TS23, RNA in situ); (TS23, RNA in situ) PMID:21386911
- Aldh4a1 (aldehyde dehydrogenase 4 family, member A1): (TS26, RNA in situ)
- Aldh9a1: (TS26, RNA in situ)
- Aldob: (TS26, RNA in situ)
- Ambp: (TS23, RNA in situ); (TS23, RNA in situ) PMID:21386911
- Ano1: (TS23, RNA in situ)
- Anpep (alanyl aminopeptidase, membrane): (TS26, RNA in situ)
- Apom: (TS23, RNA in situ) PMID:21386911; (TS23, RNA in situ)
- App: (TS26, RNA in situ)
- Aqp1: (TS23, immunohistochemistry); (TS23, immunohistochemistry) PMID:18618131; 1 more
- Aqp11: (TS23, RNA in situ) PMID:21386911; (TS23, RNA in situ); 1 more
- Ar: (TS26, immunohistochemistry) PMID:11735006
- Arf6: (TS23, RNA in situ) PMID:21069828
- Arhgap24: (TS26, RNA in situ)
- Ass1: (TS26, RNA in situ)
- Atp6v1b2: (TS24, immunohistochemistry) PMID:16177003
- Atp6v1e1: (TS23, immunohistochemistry) PMID:16177003; (TS26, RNA in situ)
- Bdh2: (TS23, RNA in situ) PMID:21386911; (TS23, RNA in situ)
- C2: (TS23, RNA in situ) PMID:21386911; (TS23, RNA in situ); 1 more
- Ca2: (TS26, RNA in situ)
- Ca4: (TS26, RNA in situ)
- Casp4: (TS23, RNA in situ)
- Casr: (TS26, RNA in situ)
- Ccdc198: (TS26, RNA in situ)
- Ccdc86: (TS23, RNA in situ)
- Ccnd1: (TS23, RNA in situ)
- Cd2ap: (TS23, immunohistochemistry) PMID:18177421
- Cdh1: (TS26, RNA in situ)
- Cdh6: (TS23, RNA in situ)
- Cgref1: (TS23, RNA in situ); (TS23, RNA in situ) PMID:21386911
- Cideb: (TS23, RNA in situ); (TS23, RNA in situ) PMID:21386911
- Cldn1: (TS26, RNA in situ)
- Cldn10: (TS26, RNA in situ)
- Cldn2: (TS26, RNA in situ)
- Cldn6: (TS23, RNA in situ)
- Cldn8: (TS26, RNA in situ)
- Clic6: (TS23, RNA in situ); (TS23, RNA in situ) PMID:21386911
- Clrn3: (TS26, RNA in situ)
- Cpb2: (TS23, RNA in situ)
- Cpt1a: (TS26, RNA in situ)
- Crispld2 (cysteine-rich secretory protein LCCL domain containing 2): (TS23, immunohistochemistry) PMID:17670908
- Cryl1: (TS23, RNA in situ) PMID:21386911; (TS23, RNA in situ)
- Ctsb: (TS23, RNA in situ)
- Cubn: (TS24, immunohistochemistry) PMID:33737325
- Cycs: (TS26, RNA in situ)
- Cyp27b1 (cytochrome P450, family 27, subfamily b, polypeptide 1): (TS27, RNA in situ); (TS23, RNA in situ) PMID:33197428
- Dab2: (TS26, RNA in situ)
- Dkk1: (TS23, RNA in situ)
- Dld: (TS26, RNA in situ)
- Dlst: (TS26, RNA in situ)
- Dpep1: (TS23, RNA in situ); (TS23, RNA in situ) PMID:21386911
- Elavl1: (TS23, RNA in situ)
- Emx2: (TS23, RNA in situ)
- Enpp2: (TS26, RNA in situ)
- Entpd5: (TS23, RNA in situ) PMID:21386911; (TS23, RNA in situ)
- Esrra: (TS23, RNA in situ)
- Etv4: (TS23, RNA in situ)
- Extl3: (TS26, RNA in situ)
- Ezr: (TS26, RNA in situ)
- Fabp3: (TS26, RNA in situ)
- Fbp1: (TS23, RNA in situ) PMID:21386911; (TS23, RNA in situ)
- Fbp2: (TS23, RNA in situ); (TS23, RNA in situ) PMID:21386911
- Fmo2: (TS23, RNA in situ) PMID:21386911; (TS23, RNA in situ)
- Folr1: (TS26, RNA in situ)
- Fxyd2: (TS26, RNA in situ)
- Gclc: (TS26, RNA in situ); (TS24, RNA in situ) PMID:11933164
- Gclm: (TS24, RNA in situ) PMID:11933164
- Gcnt1: (TS26, RNA in situ); (TS23, RNA in situ)
- Ggt1: (TS23, immunohistochemistry) PMID:2891746; (TS25, immunohistochemistry) PMID:2891746
- Gk: (TS23, RNA in situ); (TS23, RNA in situ) PMID:21386911
- Glud1: (TS26, RNA in situ)
- Glyctk: (TS23, RNA in situ); (TS23, RNA in situ) PMID:21386911
- Gm2a: (TS26, RNA in situ)
- Gm3134: (TS23, RNA in situ)
- Got2: (TS26, RNA in situ)
- Gpc3: (TS23, RNA in situ)
- Gpd1 (glycerol-3-phosphate dehydrogenase 1 (soluble)): (TS23, RNA in situ) PMID:21386911; (TS23, RNA in situ)
- Gpr137b: (TS23, RNA in situ)
- Gpr176: (TS23, RNA in situ)
- Gpx3: (TS24, RNA in situ) PMID:9508085
- Gpx6: (TS26, RNA in situ)
- Greb1: (TS23, RNA in situ)
- Gsr (glutathione reductase): (TS26, RNA in situ)
- Gss (glutathione synthetase): (TS26, RNA in situ)
- Gsta1: (TS27, RNA in situ)
- Gsta4: (TS26, RNA in situ)
- Hapln1: (TS23, RNA in situ)
- Hdc: (TS23, RNA in situ); (TS23, RNA in situ) PMID:21386911
- Hmgn2: (TS25, RNA in situ) PMID:9727833
- Hnf1a: (TS24, immunohistochemistry) PMID:33737325
- Hnf1b: (TS24, immunohistochemistry) PMID:33737325; (TS22, immunohistochemistry) PMID:33737325; 3 more
- Hnf4a: (TS23, immunohistochemistry) PMID:33737325; (TS24, immunohistochemistry) PMID:33737325; 1 more
- Hoxa13: (TS26, RNA in situ)
- Id2: (TS23, RNA in situ)
- Idh1 (isocitrate dehydrogenase 1 (NADP+), soluble): (TS26, RNA in situ)
- Idh3a: (TS26, RNA in situ)
- Igsf5: (TS26, RNA in situ)
- Irx1: (TS23, RNA in situ)
- Kap: (TS23, RNA in situ) PMID:33197428
- Kcnj15: (TS26, RNA in situ)
- Kcnj16: (TS26, RNA in situ)
- Krt8: (TS26, RNA in situ)
- Lama1: (TS23, RNA in situ)
- Lhx1: (TS23, RNA in situ)
- Lrp2: (TS23, immunohistochemistry); (TS24, immunohistochemistry) PMID:33737325; 1 more
- Ltbp1 (latent transforming growth factor beta binding protein 1): (TS23, RNA in situ)
- Ly6a: (TS26, RNA in situ)
- Map2k2: (TS26, RNA in situ)
- Mdh1: (TS26, RNA in situ)
- Me3: (TS23, RNA in situ)
- Mep1a: (TS24, RNA in situ) PMID:11267665
- Mep1b: (TS24, RNA in situ) PMID:11267665
- Mogat2: (TS23, RNA in situ) PMID:21386911; (TS23, RNA in situ)
- Mxi1: (TS23, RNA in situ)
- Myc: (TS23, RNA in situ)
- Myo15b (myosin XVB): (TS23, RNA in situ) PMID:21386911; (TS23, RNA in situ)
- Napsa: (TS23, RNA in situ); (TS23, RNA in situ) PMID:21386911
- Nat8f1: (TS23, RNA in situ) PMID:21386911; (TS23, RNA in situ)
- Nr1h4: (TS23, RNA in situ)
- Nr2c1: (TS24, RNA in situ) PMID:8626614
- Osr2: (TS23, RNA in situ)
- Pacsin2: (TS23, immunohistochemistry) PMID:23235565
- Papss2: (TS23, RNA in situ); (TS24, RNA in situ) PMID:17436279
- Pax8: (TS23, RNA in situ)
- Pcbd1: (TS26, RNA in situ)
- Pcsk9: (TS23, RNA in situ)
- Pdha1: (TS26, RNA in situ)
- Pipox: (TS23, RNA in situ) PMID:21386911; (TS23, RNA in situ)
- Pkd2: (TS24, immunohistochemistry) PMID:10409293
- Pou3f3: (TS23, RNA in situ)
- Ppm1l: (TS26, RNA in situ)
- Prdx1: (TS26, RNA in situ)
- Prodh2: (TS26, RNA in situ); (TS23, RNA in situ) PMID:21386911; 1 more
- Pter: (TS26, RNA in situ); (TS23, RNA in situ) PMID:21386911; 1 more
- Rab17: (TS24, RNA in situ) PMID:8486736
- Rab18: (TS24, immunohistochemistry) PMID:8583936
- Rbm47: (TS26, RNA in situ)
- Rcc1: (TS26, RNA in situ)
- Rdh16f2: (TS23, RNA in situ) PMID:21386911; (TS23, RNA in situ)
- Rnf186: (TS23, RNA in situ)
- Sall1: (TS23, RNA in situ)
- Sdhd: (TS26, RNA in situ)
- Sema5a: (TS23, RNA in situ)
- Serpina10: (TS23, RNA in situ) PMID:21386911; (TS23, RNA in situ)
- Sigirr: (TS23, RNA in situ) PMID:21386911; (TS23, RNA in situ)
- Slc10a6: (TS26, RNA in situ)
- Slc12a1: (TS26, RNA in situ)
- Slc12a8 (solute carrier family 12 (potassium/chloride transporters), member 8): (TS26, RNA in situ)
- Slc13a1: (TS26, RNA in situ)
- Slc13a3: (TS26, RNA in situ)
- Slc14a1: (TS26, RNA in situ)
- Slc14a2 (solute carrier family 14 (urea transporter), member 2): (TS26, RNA in situ)
- Slc16a12: (TS26, RNA in situ)
- Slc16a7: (TS26, RNA in situ)
- Slc17a3: (TS26, RNA in situ)
- Slc18a1: (TS23, RNA in situ) PMID:21386911; (TS23, RNA in situ); 1 more
- Slc19a1: (TS26, RNA in situ)
- Slc22a1: (TS26, RNA in situ)
- Slc22a12: (TS26, RNA in situ)
- Slc22a13: (TS26, RNA in situ)
- Slc22a19: (TS26, RNA in situ)
- Slc22a2: (TS26, RNA in situ)
- Slc22a6: (TS23, RNA in situ) PMID:21386911; (TS23, RNA in situ); 2 more
- Slc22a7: (TS26, RNA in situ)
- Slc23a1 (solute carrier family 23 (nucleobase transporters), member 1): (TS22, RNA in situ) PMID:28177761; (TS23, RNA in situ) PMID:21386911; 2 more
- Slc25a3: (TS26, RNA in situ)
- Slc25a30 (solute carrier family 25, member 30): (TS26, RNA in situ)
- Slc25a5: (TS26, RNA in situ)
- Slc27a2 (solute carrier family 27 (fatty acid transporter), member 2): (TS26, RNA in situ); (TS23, RNA in situ); 1 more
- Slc2a2: (TS26, RNA in situ)
- Slc33a1: (TS26, RNA in situ)
- Slc34a1: (TS26, RNA in situ); (TS23, RNA in situ) PMID:33197428
- Slc35a3 (solute carrier family 35 (UDP-N-acetylglucosamine (UDP-GlcNAc) transporter), member 3): (TS26, RNA in situ)
- Slc35b1: (TS26, RNA in situ)
- Slc38a3: (TS26, RNA in situ)
- Slc38a5: (TS26, RNA in situ)
- Slc39a8: (TS26, RNA in situ)
- Slc3a1: (TS23, RNA in situ) PMID:21386911; (TS23, RNA in situ); 1 more
- Slc41a2: (TS26, RNA in situ)
- Slc43a2: (TS26, RNA in situ)
- Slc47a1: (TS26, RNA in situ)
- Slc4a11: (TS26, RNA in situ)
- Slc4a4: (TS26, RNA in situ)
- Slc52a3: (TS23, RNA in situ); (TS23, RNA in situ) PMID:21386911
- Slc5a1: (TS26, RNA in situ)
- Slc5a12: (TS23, RNA in situ) PMID:33197428
- Slc5a2: (TS26, RNA in situ)
- Slc60a2a: (TS23, RNA in situ); (TS23, RNA in situ) PMID:21386911
- Slc6a13: (TS26, RNA in situ); (TS23, RNA in situ); 1 more
- Slc6a15: (TS26, RNA in situ)
- Slc6a18: (TS26, RNA in situ)
- Slc6a19 (solute carrier family 6 (neurotransmitter transporter), member 19): (TS26, RNA in situ)
- Slc6a20b: (TS26, RNA in situ); (TS23, RNA in situ) PMID:21386911; 1 more
- Slc7a13: (TS26, RNA in situ)
- Slc7a9: (TS26, RNA in situ)
- Slc8a1: (TS26, RNA in situ)
- Slc9a2: (TS26, RNA in situ)
- Slc9a3: (TS26, RNA in situ)
- Slco1a1: (TS26, RNA in situ)
- Slco1a6: (TS26, RNA in situ)
- Slco4c1: (TS26, RNA in situ)
- Smad9: (TS24, knock-in reporter) PMID:16765933
- Snrpa1 (small nuclear ribonucleoprotein polypeptide A'): (TS26, RNA in situ)
- Sord: (TS23, RNA in situ) PMID:21386911; (TS23, RNA in situ)
- Spp1 (secreted phosphoprotein 1): (TS23, immunohistochemistry); (TS23, RNA in situ); 1 more
- Spp2: (TS23, RNA in situ) PMID:21386911; (TS23, RNA in situ)
- Stc1: (TS24, immunohistochemistry) PMID:11146507
- Steap2: (TS26, RNA in situ)
- Stx3: (TS23, immunohistochemistry) PMID:10469351
- Stxbp2: (TS23, immunohistochemistry) PMID:10469351
- Sult1d1: (TS23, RNA in situ)
- Susd2 (sushi domain containing 2): (TS23, RNA in situ) PMID:21386911; (TS23, RNA in situ)
- Susd3: (TS23, RNA in situ) PMID:21386911; (TS23, RNA in situ)
- Syne4: (TS26, RNA in situ)
- Tcn2: (TS23, RNA in situ); (TS23, RNA in situ) PMID:21386911
- Tes (testin LIM domain protein): (TS23, RNA in situ)
- Tesc: (TS23, RNA in situ)
- Tinag: (TS26, RNA in situ)
- Tmem176a: (TS26, RNA in situ)
- Tmt1b: (TS23, RNA in situ); (TS23, RNA in situ) PMID:21386911
- Tnnc1: (TS26, RNA in situ)
- Tpi1: (TS26, RNA in situ)
- Ttc36: (TS23, immunohistochemistry) PMID:27826126; (TS23, RNA in situ); 1 more
- Ttr: (TS23, RNA in situ); (TS23, RNA in situ) PMID:21386911; 1 more
- Ugt1a2: (TS26, RNA in situ)
- Ugt1a6b: (TS26, RNA in situ)
- Ugt2b37: (TS23, RNA in situ) PMID:21386911; (TS23, RNA in situ)
- Unc5cl: (TS23, RNA in situ); (TS23, RNA in situ) PMID:21386911
- Uqcrc1 (ubiquinol-cytochrome c reductase core protein 1): (TS26, RNA in situ)
- Vdr: (TS23, immunohistochemistry) PMID:7573491; (TS23, RNA in situ); 1 more
- Vil1: (TS26, RNA in situ); (TS23, immunohistochemistry) PMID:33737325
- Wfdc2: (TS23, RNA in situ)
- Wt1: (TS23, immunohistochemistry)

Further genes annotated to more specific terms (1):
Bdkrb1

Structure: cortical early proximal tubule
Identifier: EMAPA:28003
Parent terms: is a renal proximal tubule; part of cortical renal tubule
Child terms with annotated genes: early proximal tubule of maturing nephron (70); early proximal tubule of capillary loop nephron (41)
